# serotonin receptor signaling pathway

Organism: Xenopus laevis
Source: Gene Ontology annotations
Aspect: biological process
Evidence codes: ISS sequence or structural similarity

The series of molecular signals generated as a consequence of a serotonin receptor binding to one of its physiological ligands.

Genes annotated directly (1):
- htr1a.L (5-hydroxytryptamine (serotonin) receptor 1A, G protein-coupled L homeolog): acts upstream of or within, ISS; ISS PMID:9221903

Further genes annotated to more specific terms (1):
htr7l.S

Identifier: GO:0007210
Synonyms: serotonin receptor signalling pathway
Parent terms: is a signal transduction; part of cellular response to dopamine
Child terms with annotated genes: adenylate cyclase-activating serotonin receptor signaling pathway (1)
